Set: ZNF8 human tf ARCHS4 coexpression
Species: Homo sapiens
Database: Enrichr library ARCHS4 TFs Coexp
Set type: genes whose expression correlates most with the named gene across public RNA-seq samples
Resource: http://amp.pharm.mssm.edu/archs4

Genes (299):
ORC6, RASGRP3, ZNF397, C5AR2, WDPCP, MBD5, ZKSCAN3, TAF8, TTC7B, ZNF713, SULT1B1, ZNF791, ZNF665, ZNF785, ZNF774, MGAT4C, TMEM182, MAPKAPK5, ZNF101, ZNF70, POLR2J3, CLN5, GYG2P1, RP11-15G8.1, LYRM4,
IZUMO2, SPINK9, HINFP, ZNF347, MTRFR, SFT2D2, CCDC125, KIR3DX1, HYPK, FAM228B, CRYBB2P1, RP11-570L14.1, ZNF566, RP5-1000K24.2, MCF2L2, NMNAT1, CTD-2245F17.3, RP11-153M7.3, FRK, ZNF726, MRPS17P1, TMEM213, HYKK, CFAP97D1, GPR137C,
MPLKIP, MIPOL1, ADAMTS4, OPA3, ZBTB8B, RP11-339B9.1, GJC1, PROSER3, SCLY, ADGRD2, PCDHA4, MORN3, ZNF844, DAPK2, SLC9A4, NSRP1, TOGARAM2, ZNF587, C2orf81, ASPA, RP11-307A17.2, RP11-586D19.1, AL354828.2, AC016712.1, ZNF26,
ZNF793, USP8, DRAXIN, PEX26, ZNF850, YIPF4, FTO, SMAD2, BCAS4, ZNF674, CCNB3P1, GEMIN6, RPP14, EFCAB11, SPC25, ZNF714, CACNA1A, KPNA5, ZNF382, SPRYD4, ZNF527, ZNF431, INTU, XRCC2, PDZD7,
BLOC1S6, RP11-2I17.1, NEK5, INO80C, TMEM266, ZNF264, ZNF716, TSPAN10, ABCA9, RP11-111M22.2, ZBTB20, PTGR2, MORC4, TMEM212, SBF2, ZBTB25, IRGQ, ZNF562, PSPN, FBXL20, USP49, ZNF788P, AC012454.4, CA5A, KCNG4,
XKR9, C2CD3, TRIM73, SLC27A5, PDCD6IPP2, GABPB2, CCDC122, ZNF766, GTF2IRD2, IFT22, ZNF891, ZDHHC24, ZNF273, C4orf36, EFCAB12, LPO, SUZ12P1, PCDHA10, FSIP2, PTGES3L, METTL21A, KCTD19, AC092933.4, RP11-10O17.1, LRRC57,
PDE4C, DISP2, ATP6V0A2, ODF2L, CDHR4, AC110926.4, RPAP2, CMC2, AFG2A, PGBD4, AC073065.3, SH2D6, F2RL3, ZNF445, RP1-34L19.1, GALR1, LYPD5, INPP5B, NDUFV3, C2orf92, CMB9-22P13.1, RNFT2, SLC35E3, SHISA9, AC156455.2,
ZBTB8A, KIAA1328, SPATA6L, AP005901.1, NUGGC, PCDHA9, ZNF383, RP11-286N22.8, TRIM72, CATSPERG, PAAF1, FBXL18, PKD1L2, OPHN1, ZNF320, ZNF829, CEACAM22P, HNRNPA1P54, WTIP, SCAI, ZNF670-ZNF695, CHST12, ZNF969P, XPNPEP3, KRT42P,
YWHAQP5, C15orf40, RP1-296G17.3, ABCC9, RP11-331G2.6, ZNF283, ASB3, MSH5, SLC25A16, SH2D3A, L2HGDH, RP11-270M14.1, MAS1, C12orf60, ORAI2, TSLIG3C, TMEM192, HERC2P8, AP1M1, NOL9, ACBD7, FAM221A, CYB5R5, CROCCP3, GOSR1,
ACOT11, RAD51D, ATP1A4, HELB, CDKL5, SRGAP1, CNKSR3, P2RX5-TAX1BP3, MDM4, DOCK8-AS1, CFAP69, OR7E94P, GNRHR2, LINC02210, ADAMTSL3, PCDHGA8, PPP5D1P, RILPL1, OLA1P3, HMGB1P39, ASTN2, ALG14, MPV17L, RASEF, CYSLTR1,
C1orf167, CEP89, AGO3, USHBP1, SSTR2, SPIRE2, CATSPER2, KAT7, FBXO48, CNR2, CTD-2521M24.4, HERC2P5, OR7D2, EXOSC6, AC111200.2, PCDHGA6, BNIP3P28, DMAC2L, ZNF99, ORC4, SPACA6, MYLK3, APOOL, FBXO27, SLC60A2,
PCSK7, RP11-484L7.2, AP4S1, MGC2752, HCAR1, TCEANC2, TBC1D8B, LRRC74B, ZNF814, ZNF556, MTO1, NPFFR1, RP11-153I24.5, TMEM116, MTND4P30, ZNF554, ZNF835, CTC-281F24.3, SENP7, METTL2B, TLCD2, RPS6KA5, FAM241A, GTF2IP7
